# L-glutamate dehydrogenase (NADP+) activity

Organism: Dictyostelium discoideum
Source: Gene Ontology annotations
Aspect: molecular function
Evidence codes: IEA electronic annotation

Catalysis of the reaction: L-glutamate + NADP+ + H2O = 2-oxoglutarate + NH4+ + NADPH + H+.

Genes annotated directly (1):
- glud1 (NAD-dependent glutamate dehydrogenase): enables, IEA

Identifier: GO:0004354
Parent terms: is a L-glutamate dehydrogenase [NAD(P)+] activity
